Organism: Homo sapiens
Source: DGIdb

Targets (4):
- CACNA1E (calcium voltage-gated channel subunit alpha1 E): blocker; GuideToPharmacology
- CACNA1H (calcium voltage-gated channel subunit alpha1 H): blocker; GuideToPharmacology
- PKD2 (polycystin 2, transient receptor potential cation channel): blocker; GuideToPharmacology
- TRPC3 (transient receptor potential cation channel subfamily C member 3): blocker; GuideToPharmacology

Compound: NI2+
